TERF2IP
Homo sapiens, miEAA, miRTarBase mature

microRNAs (32):
- hsa-miR-518f-5p
- hsa-miR-27a-3p
- hsa-miR-16-5p
- hsa-miR-1251-5p
- hsa-let-7b-5p
- hsa-miR-186-5p
- hsa-miR-518d-5p
- hsa-miR-526a-5p
- hsa-miR-519b-5p
- hsa-miR-520g-5p
- hsa-miR-7856-5p
- hsa-miR-4477b
- hsa-miR-1323
- hsa-miR-523-5p
- hsa-miR-519a-5p
- hsa-miR-590-3p
- hsa-miR-100-5p
- hsa-miR-518e-5p
- hsa-miR-548f-3p
- hsa-miR-6818-5p
- hsa-miR-548az-3p
- hsa-miR-933
- hsa-miR-147a
- hsa-miR-520c-5p
- hsa-miR-517-5p
- hsa-miR-548ar-3p
- hsa-miR-651-3p
- hsa-miR-4639-3p
- hsa-miR-548a-3p
- hsa-miR-522-5p
- hsa-miR-519c-5p
- hsa-miR-548e-3p
